Organism: Mus musculus
Source: Rat Genome Database disease ontology annotations
Evidence codes: IAGP association of genotype and phenotype; IMP mutant phenotype; ISO sequence orthology

Genes annotated directly (1):
- Gja1 (gap junction protein, alpha 1): IAGP from MouseDO; IAGP PMID:16155213; IMP PMID:18003637; 6 more

Further genes annotated to more specific terms (1):
Col11a2

Disease: oculodentodigital dysplasia
A syndrome characterized by craniofacial, neurologic, limb and ocular abnormalities.
Identifier: DOID:0060291
Synonyms: oculo-dento-digital dysplasia; oculodentodigital syndrome; Oculo-Dento-Osseous Dysplasia; Oculodentoosseous Dysplasia; ODDD; ODD syndrome
Parent terms: is a syndactyly; is a syndrome; is a Congenital Foot Deformities; is a Eye Abnormalities; is a Craniofacial Abnormalities; is a Tooth Abnormalities
Child terms with annotated genes: Oculodentodigital Dysplasia, Autosomal Recessive (2)
